Organism: Homo sapiens
Source: Enrichr library BioPlex 2017
Set type: proteins that physically interact with the named protein or belong to its complex
Resource: http://bioplex.hms.harvard.edu/

Genes (11):
UBE2E3 DCAF7 MBLAC2 PCGF5 MYCL CSNK2A2 PCGF6 PRPF31 RYBP P4HA3 YAF2

Set: FBRS
